Gene list: KYSE-180
Species: Homo sapiens
Database: Harmonizome dataset Klijn et al., Nat. Biotechnol., 2015 Cell Line Gene Expression Profiles
Description: disease: carcinoma, squamous cell (Cell Line Ontology, CLO_0007130)
Set type: cell line
Association: gene-cell line associations by differential expression of gene across cell lines
Measurement: gene expression by RNA-seq

High expression (782):
DIPK2A, RBM23, CDIN1, EIF2B5, KTN1-AS1, RBM4, KPNA1, KTN1, UMPS, TOX4, ABCF3, NGDN, RPA1, ZNF326, GCLC, OXA1L, MRPL11, RBM14-RBM4, DBR1, SENP2, TBCCD1, ALG1L1P, PPP6R3, RBM4B, CIDEB,
RFC4, KDM2A, SLC7A8, TMTC3, TRIM59, ABCC5, MIR4691, GMPR2, U2SURP, CPSF2, ATP1B3, DTD2, DCUN1D1, MRPS22, MEGF9, WDR5, PRMT5, PRMT5-AS1, MIX23, ACTL6A, IPO4, RAD9A, IGF2BP2, STK24, ACTRT3,
FZD1, MFN1, WDHD1, SLC49A4, FXR1, FAM86JP, CPT1A, HOMEZ, CUL4A, MYNN, DHX36, MRPL47, SESN3, CCDC87, TK1, MAGEF1, AP4S1, KMT5B, LRRC8D, RCE1, DVL3, MCM2, BBS1, NOP9, C14orf119,
TOPBP1, AGL, NUBPL, NDUFS8, TXNRD3, USP10, EEFSEC, ISY1, DLK2, BCL2L2-PABPN1, PIK3R4, MCCC1, RARB, CFAP251, METTL3, GSTP1, PPP1CA, KIF13A, ISY1-RAB43, SUPT16H, ZAN, S1PR5, CHD8, BCL2L2, LOC646021,
GTF2E1, CTSV, NECTIN1, BTBD7, RYK, DPF2, EXOC6B, PARP2, PELI2, TMEM41A, DEK, MRPL52, RFWD3, PRKCI, UNG, KCTD1, ENDOV, PABPN1, AJUBA, RPS6KB2, LCLAT1, ZNF219, ARMC8, PDCD10, POLQ,
GMPS, DOLPP1, PPP4R3A, NUDT16, AMER1, PARL, HDAC3, L2HGDH, TBL1XR1, RYR1, EGFR, TM9SF1, NDUFV1, PLXNA1, ZNF594, PNN, SNX31, SNORA63, SNORA4, RNF7, TRA2B, EIF4G1, MRPL21, ALG10, ATP7A,
RBM26, AP1G1, METTL17, THSD4, SNTB2, ACAD9, CTDSPL2, SLC35G1, DNAJC13, DLGAP5, ZNF75A, MRPL3, FRRS1, PPFIA1, ILRUN, EIF4A2, GRTP1, ZNF639, DCAF11, ARHGAP5, PELI3, MAGT1, CHAMP1, SLC7A11, EXOSC2,
SMC4, RIMKLB, HAP1, ZNF148, LOC220729, RNF26, HAUS4, LINC01176, LOC100130987, COMMD2, WLS, SLC36A1, TTC14, LOC100507033, JAKMIP3, FZD6, WDR5B, SLC71A1, SET, LOC646214, JAG2, ASTE1, KLHL31, G3BP1, SRSF5,
LOC100289511, DBT, IST1, DOLK, BORA, ADAM17, FUBP3, ACAP2, SLC7A11-AS1, TMCO6, RNF13, OSBPL11, TM9SF2, CFDP1, VPS8, LBH, IPO5, MIR570, TTC5, JMJD7, LOC100129550, PHC3, PRDM11, CEP192, SASS6,
PIK3CA, GINS3, DUOX1, HNRNPC, SMYD4, PSMD11, VPS9D1-AS1, PSMD5, UBAC2-AS1, STON2, FAM204A, RSRC1, ERCC6L, GEMIN4, KNL1, CEP70, SEC62, MAP3K13, RBM41, NIPSNAP2, RNF20, YWHAE, JMJD7-PLA2G4B, OSBPL9, SLC35A3,
KAT5, ZNF300, SKIL, PRKDC, PLD1, PSMB5, COA6, GLE1, CACHD1, ATP11B, AURKB, AOPEP, FKBP3, GAPVD1, ZNF772, NDUFB5, SDR39U1, KHNYN, RAD51AP1, PCID2, TFDP1, ECT2, IGHMBP2, SMC6, SCFD1,
COBLL1, CRK, ETAA1, HEATR5A, HELLS, UBAC2, LRRC58, TGM1, GSTM3, ERCC6L2, RABGGTA, ATXN3, HNRNPH2, AP1G2, G2E3, SNORD2, EIF2S1, PRRG4, CYP1A1, PSMD7, BIRC5, MTHFD1, RPL32P3, PLA2G4B, FCF1,
NF1, UBLCP1, KCNMB3, RPL36A-HNRNPH2, TMPRSS9, GK5, ST3GAL3, LOC284009, DPP3, PAK6, PANX2, PRKCH, KEAP1, DHRS1, ARHGAP5-AS1, ZBTB43, ZNF770, MRPL32, INTU, BCAM, TARDBP, GTF3C4, CCS, MRPL49, DICER1,
RNFT2, PSMD2, GGCT, LTO1, BRMS1L, MED6, PRDX1, CDCA5, RBMXL1, YY1, PFKFB2, CCDC91, NLRX1, DMAC2L, CCT6A, MTERF1, FAM131A, CHMP4A, OSGIN1, MAPK1IP1L, LOC100507053, HECTD1, XPO1, UPF3A, ATXN1L,
TMEM44-AS1, GEMIN2, SCAI, FAM86C2P, TMEM67, SMAD2, DNAJC19, FADD, NDFIP2, CNBP, NDUFAF8, PNCK, ZMAT2, TCERG1, SUPT3H, HLTF, LIN52, SLC22A20P, UBA5, NUP214, KPNA4, TSSK4, ADH5, STRN3, ATMIN,
TESMIN, NXN, TMX1, ATL2, GLRX5, SMURF1, DNAJB11, MBD4, GPRASP3, FGF11, NEMF, ADCY3, GALR2, GAPDH, TFRC, CCDC34, CHD3, LOC400590, NUCKS1, CDH24, SNX6, SKP2, TRMT61B, SLC16A14, SDHAP2,
SMO, ZNF655, SUDS3, L3MBTL1, RFX2, LTB4R2, PSMC6, INTS8, SLC30A3, RBM14, GFM1, RNASEH2C, TOP6BL, HSP90AA1, MCM4, ABCC1, GINS2, NFATC3, RNF168, PSMA3-AS1, RLF, PPP1R3E, HNRNPA2B1, PLEKHG4B, VPS9D1,
TEFM, ARMCX5-GPRASP2, RABGAP1, MIR570HG, CFAP57, FRMD4B, DPY19L4, L3HYPDH, RAP2B, PITPNA-AS1, PFN2, SMC2, NUP160, EXOC5, MTBP, RUVBL1, ABHD13, SART1, HMCES, MPP3, JADE2, PANK3, PLEKHA1, ABCB7, PPT1,
MIS18BP1, EXOSC6, RFC5, PPP2R5E, PCYT1A, YEATS2, VANGL2, UBAC1, ZNF134, LTB4R, FBXO21, NDUFAF7, ZNF440, LRIG2, CWF19L2, GPR180, NHLRC2, AP2M1, EMC9, SLC16A1, SYNJ2BP, MEIS2, TMEM87A, SLC3A2, PARPBP,
HPSE, ANAPC7, PAFAH1B1, MSL2, PPFIBP1, DDX19A, GLOD4, CORO1B, NDC1, TSR1, SPIDR, B3GNT5, NDUFB4, GPRASP2, DIAPH1, MRPL12, CIZ1, NDRG4, LAMP1, CHCHD6, MT-ATP6, GSR, NAA30, POLR2H, METAP2,
LANCL2, SLC31A2, WDR53, LSG1, ARG2, SPTLC1, PCNX1, TYRO3, LOC100506136, KIF14, RAD54B, MBOAT1, RPN1, NASP, CPSF7, VPS54, ERMAP, TSPAN6, AFG3L1P, MNAT1, CSTF3, TIAL1, PTGR1, PDF, RFTN2,
RLIM, RBM22, ITGA2B, RMDN2, RETREG1, LINC01004, RBM25, TRIT1, DENND2C, DSG2, ICE1, TCEAL4, XRN1, SLC15A2, TP53BP1, NEDD8, IQCB1, MIR4707, TMEM69, PRPF8, NUDT8, PRIM2, FAM162A, LAMP3, LMNB2,
MFAP1, ANKRD13D, ATAD5, CDC7, METAP1, XXYLT1, SNORA81, LOC100506314, RPAP1, AQR, BRMS1, DIS3, TMEM203, BRD4, POLE2, S100A2, MED27, PPP1CB, DOCK9, CRPPA, CAPN1, RAD51B, API5, RXRA, DEPDC1,
NCBP3, NSD1, SPARCL1, TAF1B, FBXO45, DHX57, NEDD8-MDP1, LPGAT1, CSNK1A1, APEX1, BTBD6, SEC61A1, RNF31, NYNRIN, MAML1, CTTN, MISO1, LINC01126, BIVM, PCNX3, EIF4A3, YLPM1, FANCM, RPAP2, TNFSF10,
PIGS, DDX28, ZNF12, DLGAP1-AS2, FLVCR1-DT, PPIL1, PRKAB2, COPB2, SLC51A, CKAP5, DHX38, PSMA3, SRGAP3, DYNC2H1, NUP133, DNAJC3-DT, EXO5, CCAR1, TRMT5, ATG14, ZRANB2, SF3B3, LOC100507424, PLEKHF2, CREBBP,
FAT2, UBXN7, ZFP90, CLMB, INPP5A, USP13, FBXO34, SPATA33, ACIN1, SELENOT, CDCA4, TUBGCP4, HNRNPH1, RALGAPA1, HSPA2, BUB1B, SMNDC1, ZNF812P, IFT22, ABHD4, DARS2, ABLIM1, SRSF1, SYNE2, ATRX,
MIS12, HACD2, SPTBN2, MFAP3, GRK2, GSTM4, CHKA, HAUS2, PRORP, CUL5, GTF3C5, KLHL7, ARL10, AEBP2, RDX, NSMCE4A, XPR1, LARGE2, SNX4, OXLD1, HADHB, ATP2A2, PRPF4, L3MBTL3, MTDH,
MRPS2, BEX3, ATXN10, ASXL2, ZFHX3, TOGARAM1, EIF1AD, GPX2, METTL16, TBC1D13, LRRC37A6P, CDK2AP2, TRIM16L, PDPR, TMEM260, UBN1, TUBGCP5, EFNB2, CAND2, ZFP64, KIAA1671, SRPRB, STON1, SIKE1, GPR107,
NCK1, SF3B2, ELK4, THAP11, BCAS2, PELP1, TP53, ANKRD65, NOL11, FYTTD1, GLG1, DLX4, CCT4, EDARADD, PARD6G, ZNF318, UBR7, LRCH3, PAPOLA, COLGALT2, B3GLCT, SLC25A36, PDGFA, CIPC, FIGNL1,
TARBP1, DCUN1D2, CEP290, GAPDHS, SPIN4, PLS3, MAP6D1, FAM161A, HNRNPU, RAVER2, PTDSS1, PITPNA, PERP, USP1, ZNF234, ARRDC1-AS1, CCNL1, CAPZA1, CCDC43, POLA2, TAF11, STON1-GTF2A1L, DPH1, SENP5, BANF1,
NPLOC4, MAPKAP1, TUBGCP3, MIR17HG, CENPA, CDC16, PDGFC, NPHP3, GOLGB1, VEZT, PCDHB13, TMEM216, SPAST, CLCN2, LGR4, KIAA0586, SAFB, TRIP6, ZFYVE9, NPHP3-ACAD11, HSP90AB1, HERC6, SRXN1, PPP2R2D, TRIP11,
ME1, RIOX1, GMNN, LHPP, NRARP, MIRLET7D, PALLD

Low expression (647):
PAAF1, SSR4, ZNF611, IMMP2L, ZNF600, ZNF808, PLEKHA3, GPS1, FLJ42351, ZNF420, FNDC5, ZNF571-AS1, ARMCX3, C3orf18, ECI2, TEX56P, SVIP, EOLA1, CKLF-CMTM1, DNAJB9, USP22, DGAT2, SLC11A1, CKLF, DET1,
DNAJB13, ZNF329, LINC01530, ZNF443, MIR3605, DYNLRB1, CPLANE2, WDR89, LPXN, WASH7P, PTP4A2, NR1D1, C10orf143, EOLA2, HIC1, CPEB4, TM9SF4, CCDC71L, USP35, MRPL23, ZNF253, SMIM20, SAMD14, METTL2B, SLC35A5,
PPCDC, PMVK, IRF7, ZNF438, ZNF430, BDNF-AS, C4B_2, ZNF799, RPL37A, ZNF85, FICD, C4B, H3-5, AS3MT, TMEM232, ZNF573, RPL10, AXIN2, LONRF3, LOC654342, UBE2MP1, CIAO1, PDE2A, NFATC2, DNASE1L1,
FABP3, LOC338667, MIR3656, PHC2, ATOSB, VTN, SYNE3, AGAP5, TRNAU1AP, TMSB10, NAA10, ZNF76, MIR4800, C4A, PIWIL4, NDUFA7, CEP112, CA13, PACRGL, BHLHE41, C18orf32, ZSCAN20, DCHS1, ZNF341, DLL4,
BTD, PTPRH, ITGB2, COA4, CYP2R1, ZNF708, ZBED1, SCOC-AS1, RAB5B, SDHAF4, BTBD1, ASTN2, GMFG, ZNF254, LOC728752, HSPA6, RNY5, ZSWIM4, CELA2B, NFE2, LOC654841, FCGBP, TRAPPC3, NMNAT1, CYP27B1,
PAFAH2, ZNF674, CDNF, PITRM1, TMEM150A, OGFOD3, TOLLIP, ITGA10, BCKDHA, PITRM1-AS1, SLC25A6, LOC644762, EPCIP-AS1, RAB11B-AS1, GMPPA, AKAP17A, NAGK, RASSF3, TPCN1, TECTA, PNPLA8, PRKAG1, TMBIM4, RBPJ, MIR4743,
PNPLA2, PHF20, MGRN1, LOC100128416, LOC283788, ZNF714, GEMIN8, PRKAB1, RPLP0, NUP210L, LMBR1L, GATM, MTRNR2L1, CMTM1, WDR45, TBC1D19, CNDP2, ZNF525, SEC16B, VPS13C, COPZ1, ASPSCR1, MIP, ZNF726, FAM50A,
SND1, ZMAT5, TMEM53, LAGE3, MIR611, KDM6A, STX12, ZNF709, SCARNA17, DZANK1, ARPC4-TTLL3, STX7, GNPDA2, AKAP3, COX14, TRABD2A, PDE8A, TTYH1, ACYP2, ZNF761, FGF18, FKBP7, SMARCAL1, SYTL2, CLIC4,
LYRM1, CCDC102B, ABCD1, B3GAT2, ZNF561-AS1, NSMCE1, TCTA, RAB35, BFSP2, WASHC1, SHOX2, ZNF449, SLC4A1, INPPL1, SPATA7, RASGRF1, SMUG1, CTNNA1, TRMT11, MAGED1, CABP7, UBL7, PDZD7, SPAG4, IQUB,
DLGAP4, QTGAL, EEF1AKMT1, HDAC6, HMGCL, PAG1, SLC4A2, SYNE1, MIR4750, LOC554206, GPAT4, SNHG9, CYB561D2, ATP6V1F, SLC4A8, YRDC, CXXC5, ZNF596, ANKRD39, SMC5-DT, ZBTB45, UQCRQ, CNNM3, STK39, MMD,
KCNN3, ARF1, UBL4A, MIR4321, SH3BGR, TRIM69, PPIL6, RASGRP3, ATG16L2, NDUFB2, CPPED1, TMEM198, STOML1, MAP7D2, CARS1, ARHGEF6, LOC100288842, PSMD9, UBE2M, ZNF800, ARFRP1, RELB, SIL1, SEMA7A, HLA-DMA,
GDI1, TRAPPC4, CFAP58, IDH3G, RAD9B, NPRL2, TPM3P9, CFAP184, CASP9, PLCL2, MYH15, PMS1, HAGH, IKBKB, MTMR14, ZNF442, NOXO1, ZNF383, RPL17-C18orf32, HABP4, ZNF524, FAM107B, ANTXR2, C5orf34, SLC26A4,
FER1L5, ZNF175, UFC1, PTTG1IP, SMG1P2, CREB3L1, ITPR2, EIF1AX, FAM149B1, RPS21, GDPD3, MSRA, NAV3, ACAA2, ECM1, POLR2F, CDK5, TMEM187, ZNF2, MAN1A1, APLF, PHRF1, PPP1R9B, ZBTB18, LINC00471,
RHEB, TAF12, IER2, RANBP17, TRDMT1, CD99L2, XIAP, MOB2, LOC124685, ZNF91, DCUN1D3, NFKB2, DESI1, ELK1, FAM131B, SLC13A4, GFPT1, CD79A, COG5, LAPTM5, MACIR, CFLAR, FAM156A, HHIPL2, TRIQK,
WASH2P, EXOC4, RBCK1, FUNDC2, SMTN, BTBD19, RSU1, GTF3A, SH3KBP1, CHRNA10, PSMG3-AS1, SYTL3, AK9, ATP5PF, CFLAR-AS1, CNPY2, GRAMD1B, DERL3, TWF2, FAM184A, MIR3153, BORCS7-ASMT, ZNF75D, MXD4, BSX,
ATP6AP1, ZMYM6, GAL3ST3, ATG16L1, ZNF100, SOCS6, RPL13AP5, MBD1, ITGA7, AVIL, NDUFC2-KCTD14, TRIM8, ATG101, ADGRG4, NCKAP1L, DYDC2, LRRIQ3, GRIK5, LRRFIP1, GDPGP1, TLCD3B, ZNF813, MLANA, MUC12, NACA2,
NABP2, TRPV2, DPY19L2P2, GCN1, ST20-AS1, DHX15, PML, ZSWIM3, CIB1, TTLL1, NOC4L, PRR15L, DYRK1B, ZNF610, DAB2, APLN, ARL6IP4, HPX, KCND1, PYGB, MIEN1, YWHAH-AS1, MINPP1, TRIP4, IGIP,
ADM5, FRMD3, CTIF, SH3TC1, LOC401010, MTF1, C1GALT1C1, LAMTOR1, NFKBIE, SDSL, KCTD14, CCDC30, ARMCX6, TGOLN2, AMH, RPS5, KANSL3, FLJ21408, FKBP2, VGF, AGFG1, PPP3CA-DT, DYNLT1, COQ10B, BATF2,
PHOX2A, CELF6, MSRB2, CSRNP2, GET1, IFNAR2, CUEDC2, EIF3IP1, VAMP7, LOC100506860, ENO1-AS1, SNX22, VPS28, LOC100132272, CXorf38, ZSCAN2, SNUPN, TOM1, MAP2K3, ATP6AP1L, TLR9, RPS28, RALGAPA2, CARINH, TMEM169,
DPM3, SMIM26, LOC100506679, AOX1, HEMK1, TPT1-AS1, CNTLN, CD63, ARHGEF2, SCAF4, COPS9, DPYSL2, SNORA59A, MIR3620, ZNF425, TTLL9, ZNF93, STAMBPL1, CAMTA1, SERAC1, KCTD21-AS1, ATAD3C, ROM1, NBPF14, PDCL3,
CRACD, CASTOR1, POLR2I, CSRNP1, LCA5L, TANGO2, TBC1D20, MIR671, SMG1P1, SEPSECS-DT, POLR3A, LOC728743, DNAI4, TRIB1, PKIB, PFDN2, LOC100505942, GPSM3, ISCA1, ICAM3, SLC35E2B, UBL3, GTF2IRD1P1, CMTM7, IL23A,
YARS1, UPB1, AKNA, AMMECR1L, DUSP1, RRN3P3, RWDD2A, TIMM17B, TZMP1, GOSR2, OCEL1, NDUFC2, PLEKHB2, ZNF862, ZSWIM7, ZNF566, FKBP1A-SDCBP2, TMEM182, SYN1, BACE2, COX7A2, ZEB1, MIR616, STMP1, NT5M,
VWA5A, MIA-RAB4B, SNORD89, LINC01134, TBCD, SH3BGRL, MAP3K12, TMEM258, KLF6, C12orf57, KCMF1, LINC01547, UBA6-DT, SOX9, RNF215, RGS5, MESP1, POTEI, SREK1IP1, IL17RB, STS, RTBDN, NDUFB3, HEMK2, RELT,
SLC43A3, SRM, PPIB, KCTD21, LOC100293704, LIN37, SERPINB8, TMX4, TCAIM, C1orf159, UBQLN1, NDUFB2-AS1, TMEM230, RAP2C, DNAJC12, MMP19, MVP, AAMDC, RAB4B, IDS, PARK7, DNALI1, HPCAL1, HCST, ZNF250,
TDRKH, PARP11, PMS2P2, PTPRM, LOC283887, IER5, CSNK1D, SIRT4, MTCL3, FMNL3, COX6A1, SHARPIN, GSTK1, RNF41, CA5BP1, GRINA, ROMO1, UCP2, ASMTL, LETM2, PBX3, FBXL9P, LOC100130691, MICAL2, ZNF880,
THAP7, RBMX2, LOC389906, RNASEH1-DT, NPIPA5, CAPN10, SAPCD1, SSB, BBC3, WEE2-AS1, MGC16275, CEND1, MXRA8, GAK, MEF2D, CCNI, KIRREL3, TMEM139, SPACA9, LINC00663, VPS26C, IRF1
